# positive regulation of JNK cascade (GO:0046330)

Organism: Rattus norvegicus
Source: miEAA, GO Annotations indirect mature

microRNAs (14):
rno-miR-199a-5p, rno-miR-203a-3p, rno-miR-27a-3p, rno-miR-146a-5p, rno-miR-181c-5p, rno-miR-26b-5p, rno-miR-351-3p, rno-miR-133b-3p, rno-miR-141-3p, rno-miR-1-3p, rno-miR-195-5p, rno-miR-499-5p, rno-miR-133a-3p, rno-miR-30c-5p
